Organism: Homo sapiens
Source: Enrichr library PFOCR Pathways 2023
Set type: genes read from a pathway figure of a published paper
Resource: https://pfocr.wikipathways.org/

Genes (16):
- AKT1 (AKT serine/threonine kinase 1)
- BDKRB1 (bradykinin receptor B1)
- CREB3L3 (cAMP responsive element binding protein 3 like 3)
- FGD1 (FYVE, RhoGEF and PH domain containing 1)
- FGF12 (fibroblast growth factor 12)
- FGF13 (fibroblast growth factor 13)
- FGFR3 (fibroblast growth factor receptor 3)
- ITGA5 (integrin subunit alpha 5)
- LIMK2 (LIM domain kinase 2)
- MAP2K3 (mitogen-activated protein kinase kinase 3)
- MAP2K6 (mitogen-activated protein kinase kinase 6)
- MAPK12 (mitogen-activated protein kinase 12)
- MYL9 (myosin light chain 9)
- PIK3R2 (phosphoinositide-3-kinase regulatory subunit 2)
- ROCK1 (Rho associated coiled-coil containing protein kinase 1)
- ROCK2 (Rho associated coiled-coil containing protein kinase 2)

Gene set: PMC5256872 F7
Study: PMC5256872
